Transcription factor: CENPBD1 (CENPB DNA-binding domain containing 1, pseudogene)
Species: Homo sapiens
Database: ChEA3 tissue library, liver
Content: genes co-expressed with the factor in samples of this tissue

Co-expressed genes (300):
FAM86EP, UCHL3, OVCA2, SYNJ2BP-COX16, RIOX1, CHMP4A, WASHC2EP, RPL23AP51, AC129778.2, RPL13AP7, PIGBOS1, RPL13AP25, GPN1, RP11-43F13.1, DUXAP8, VMA12, NCOR1P1, OR5BT1P, RPL23AP87, RP11-260N14.1, RP11-212P7.1, RP11-96L14.7, RP11-74C1.2, LRRC74BNL, SLC30A5,
RXYLT1, ABHD16A, REG3G, PTCHD3P1, OFD1P6Y, RP11-903H12.5, SMURF2P1, POLDIP2, RP11-727A23.1, RNF2P1, ST3GAL1P1, AC018804.6, ZNF883, LINC00674, RPS21P4, RP11-343C2.7, MRPL36, SNUPN, RP11-343C2.9, UBXN8, ERICH2, RP11-73B2.6, RP11-505K9.4, EMG1, AC213203.1,
PPP1R2, LA16C-306E5.2, FAM25A, MUC22, RP11-77K12.5, TSSK1B, HSFY2, MIPEPP3, PPP1R2P2, API5P2, HNRNPCP2, AC007228.8, RP11-741G21.1, RPL23AP18, CTD-2547E10.6, AC005779.2, SPINK7, SCGB1A1, ST13P5, HCG22, RP11-475I24.9, CCDC179, BMS1P21, XX-FW81066F1.2, RP11-23J9.6,
RP11-403I13.9, STRIP1, RP11-84A14.6, MBLAC1, AC023908.1, HNRNPA1P7, RP11-403I13.4, IDI2, RP11-407P15.1, AC007389.1, BP-2171C21.2, RPL13P6, CLDN34, PCBP2P1, CALML3, RP11-157L3.6, GLUD1P6, RP5-937E21.8, CLCA4, TEX12, RP11-382B18.5, RP11-25H11.1, PGBD4P3, MED28P7, YTHDF3,
H3P4, ZNF705EP, TMEM238L, MRPL35P3, BMS1P7, FADS2B, FBP2, RP11-236F9.2, RP11-15B24.3, SIGLEC22P, CCL27, RP11-1221G12.2, RP11-342A23.1, CTD-2666L21.1, RPS4XP16, RP11-369J21.13, GCSHP3, PSPC1P1, PFN1P3, IFITM4P, RP13-210D15.4, CTD-2285G11.1, C1QTNF9B, VPS11, GPR79P,
WASHC2FP, NUS1P2, ANKRD7, DEFB109D, AC092798.2, FAM238A, EXO5, SCAMP1, RPL23AP57, RP5-1065J22.4, RP11-697N18.3, PSMB3P2, ENPP7P4, RP11-55J15.2, OR6U2P, TRIM26BP, FAM91A3P, CCPG1, SERGEF, AP002884.2, ZP3RP, LRRC77P, CFAP99, OR5AK2, RP4-614O4.11,
RP11-508N22.9, SLC6A21P, RP11-303G3.6, LMAN1L, CH17-478G19.2, RP11-214K3.25, AC018735.1, MT1CP, IMPA1P1, ZNF705A, CTC-490E21.12, UBE2L2, GS1-259H13.13, RP11-605P22.1, PCBP2, RP11-346J10.2, SPNS1, AC243587.1, HMGN2P5, BMS1P4, PFN1P6, AL365273.1, RP11-128B16.5, CLCP1, SPTLC1P1,
RP11-69H7.2, SAA2-SAA4, PMM2, AC010642.2, BRD3OS, AC010547.9, ULK4P2, CTD-2313N18.7, RP11-134G8.6, RP1-37E16.12, FAM25BP, GFER, AC092835.2, AC073135.8, CICP6, GJA9, KCNE2, HNRNPA1P62, RP11-98L12.2, OR6M3P, RP11-478C6.2, FXYD6-FXYD2, ADRB3, RP11-10G12.2, RP11-274B21.13,
TMEM102, RP11-885B4.2, RPSAP41, RPL23AP34, RP11-307N16.6, RP3-465N24.5, OR5AK1P, LIAT1, RP11-27I1.4, C3orf80, DYNLRB2, ESRRAP2, RP11-574E24.3, RPL23AP65, RP11-553K23.2, GLUD1P3, CTC-312O10.2, SMIM2, HMGN2P27, RP11-123K3.4, RP11-453E17.3, NOL12, HMGN2P38, RP11-402G3.3, ANTXRLP1,
H3-7, FAM238B, ASB15, C16orf46, ADAD2, SRP54-AS1, RP11-6B6.3, RPS10P28, C5orf67, RP11-403P17.5, RPL23AP53, TSSK2, DEFB109B, RP11-100G15.12, ATG101, ZNF174, PDE4DIPP4, OR2A1, RAB3A, CTD-2207L17.1, RBFA, RP11-81A22.5, RP11-1281K21.2, RP11-206L10.8, ACSM5P1,
ENPP7P1, RP11-119D9.4, TRGV1, PFN1P4, AC144568.4, CSNK2A3, OR5BK1P, BMS1P3, IFT70B, FAM91A1, PDZK1P1, RP11-322E11.6, PPP1R2B, MT1DP, RP11-702H23.2, RPL13AP6, GLUD1P2, SVOP, AC000095.12, AC130709.1, TMED6, PRIM2, RP11-572F4.1, OR6E1P, ATE1OSP,
RP11-23J9.7, SRA1, EEF1DP2, RPL23AP52, RP11-262H14.11, TEN1, TSTD3P, RP11-58C22.1, MGAT2, SPDYE12, GS1-124K5.8, COX7BP2, CCNQ, RSU1P3, CRNN, RP11-795F19.5, ERICH6, RP3-454G6.2, RBBP4P2, ANKRD20A17P, CCDC196, ZFP92, RPS10P16, RP4-777O23.3, PTMAP4
